# PMC5166530 F2

Organism: Homo sapiens
Source: Enrichr library PFOCR Pathways 2023
Set type: genes read from a pathway figure of a published paper
Resource: https://pfocr.wikipathways.org/

Genes (16):
- WNT1 (Wnt family member 1)
- ROR2 (ROR family WNT receptor 2)
- LRP5 (LDL receptor related protein 5)
- WNT3A (Wnt family member 3A)
- BMP4 (bone morphogenetic protein 4)
- DPAGT1 (dolichyl-phosphate N-acetylglucosaminephosphotransferase 1)
- SMAD5 (SMAD family member 5)
- MMP9 (matrix metallopeptidase 9)
- WNT11 (Wnt family member 11)
- SMAD2 (SMAD family member 2)
- WNT5A (Wnt family member 5A)
- CTHRC1 (collagen triple helix repeat containing 1)
- LRP6 (LDL receptor related protein 6)
- SMAD3 (SMAD family member 3)
- SOX2 (SRY-box transcription factor 2)
- SMAD1 (SMAD family member 1)

Study: PMC5166530
